Prtg
Mus musculus, miEAA, NPInter mature

microRNAs (12):
- mmu-miR-1192
- mmu-miR-142a-3p
- mmu-miR-181c-5p
- mmu-miR-185-5p
- mmu-miR-323-3p
- mmu-miR-340-3p
- mmu-miR-3473a
- mmu-miR-466l-3p
- mmu-miR-495-3p
- mmu-miR-543-3p
- mmu-miR-882
- mmu-miR-9-3p
